Disease: Sex Cord-Stromal Tumor
Species: Homo sapiens
Database: DisGeNET, all sources
UMLS: C0206724
Class: Neoplastic Process

Score 0.3 or more (2):
GNAS DICER1

Score below 0.1, mostly text-mined (26):
FOXL2 NR5A1 IGHV1-12 ADM AKT1 CALB2 TNFRSF8 CDKN2A FSHR LGALS3 PGR STAR STK11 TERT TFE3 TGFBR3 TP53 WT1 MED12 QRSL1 LGR6 SLC45A3 ARX MIR215 MIR202
H3P10
